Organism: Homo sapiens
Source: Harmonizome dataset CCLE Cell Line Proteomics
Set type: cell line
Association: gene-cell line associations by differential expression of genes across cell lines
Measurement: protein expression by mass spectrometry

Genes (330):
DRAP1, RBPMS, BRWD1, LYRM1, CD47, CDH1, TBC1D2, EPHX4, CD74, RPS10P5, CARS2, GSTM4, STK38, OCLN, ING2, PPP1R1B, FRY, BLVRB, SYNC, WWC2, SLC25A4, PLCB2, CD81, FOXRED2, B4GALT1,
ANKH, EFR3A, RALGAPA2, BCAR3, CTU1, MARCHF7, PABIR1, SBF1, KRT35, C2orf68, OSBPL3, STRN3, ARL6IP6, NKAP, IL1RAP, VPS26B, HMGN5, LRPAP1, SCN11A, SFXN2, LGALS3, CALU, MRPL57, ILRUN, H4C1,
SDK1, ALDH3A1, HCRTR1, SLC16A3, GUK1, PIF1, NFKBIA, GTF2E2, CCDC22, RAB11FIP5, PEX3, NSMCE3, F11R, RPS25, TRPC4, PIGR, RHBDD1, CSNK2B, MTFR1L, TLCD4, TECPR1, TACC3, ROCK1, IQGAP1, PHLDA1,
IPO11, AGAP1, ITIH4, TRIOBP, CDC42EP1, SFXN5, DNAJB11, PCSK9, ZNF777, PIGN, CEMIP, SFT2D3, CA8, CCPG1, SFXN3, CA13, RTKN, ZNF91, IFIT2, PABPN1, MRPL9, CBFA2T3, GOPC, MAPK14, MUL1,
ZDHHC17, SETD1A, TIMM9, PFKP, RBM14, XPO5, DACH1, CAPN15, MAP7, KIF11, PGAM1, MRPL48, OTX2, RSPRY1, VPS13A, ARL6IP5, CDH11, CHAC2, TRIM25, RTF1, SH3BP2, MPC1, PIN1, ZC3HC1, RAB3IP,
FAS, DCUN1D1, DHRS7, PRKACB, CA9, SMAD9, OSBPL10, PITPNM1, COMMD2, SDHC, SH3RF1, OSBPL5, ABHD11, MYO1C, PDPR, RPS27L, ATG14, BAZ1A, GALK1, EIF4G2, MESD, CCDC126, CCDC92, KRT2, MOGS,
TMEM45B, HLA-C, GSPT1, PHAF1, REEP5, LIMA1, CBX6, TMEM223, TOM1L2, SMAD3, TMEM120A, PRPF4, H1-1, MICOS13, BTK, PPP1R12B, ZFP64, FOXK1, MICAL2, TIMM17A, SHROOM1, PTCD2, MYADM, FGD3, BORCS7,
KLHDC4, GOLGA5, IKZF2, TIAL1, ARF3, CC2D1B, MNAT1, CEP192, HNRNPC, CAVIN1, KRT4, BCL2L2, ERCC4, CDC40, MICALL2, DCTN2, ELAC2, C1orf116, DAD1, SRSF9, CUL3, EPCAM, RRM2B, ALDH1L2, ID3,
TECR, ZNF184, RAB8B, TRPS1, KIAA1671, ITCH, FBLIM1, THEM6, MRPL30, H2AZ2, LRP11, SEC23A, HDAC1, PKP4, XPOT, STK16, MPV17, GCDH, CHKA, C14orf119, LRRC1, CHN1, IGF2BP3, SUMF2, SUCLA2,
CYB5A, PAPOLG, ATP5MK, CDK5RAP3, CD99L2, TTC13, WDR20, QPCTL, NCOR2, VARS1, PPP2CA, RBM3, GPS2, LYZ, HDIP1, NUDT22, PLEKHB2, WDR53, SPIN1, PDCD6, MBTPS2, KRT14, FAM162A, FN3K, GPCPD1,
INPP5B, DYNLL1, PNKP, YWHAH, RHOA, ATP5PF, SUPT4H1, SLC27A4, CYP51A1, PARL, MRPL39, ADGRE5, PLPBP, SAMD9, APOBEC3C, RBM7, PSMD7, TGFBR2, NOL7, APOOL, AKAP8L, CFI, SEC13, ERLIN1, PLS3,
DXO, DPY19L1, RRP8, ASRGL1, NOL11, UFD1, RALGAPB, ZNRF1, C18orf32, TMED9, KRT18, ACOX1, USP25, ATP1B3, ANLN, ATP6V1B1, PSMD4, NOTCH1, TPM2, MAP3K3, PPP1R12C, VCPIP1, COA1, B2M, KIF3C,
UGT1A6, DDOST, RCOR1, KRT13, THUMPD2, CDK10, TAPBP, PRKD2, TAF10, MAPRE2, TTC21B, CAV1, KIF21A, COL17A1, CWC25, VIL1, EFNA1, FPGT, CORO1B, CDC42, TYR, PTTG1, PLXNB1, MRPL49, TGFB1,
SYTL1, PAX6, CAVIN2, TMEM147, UROD

Set: RH41_SOFT_TISSUE
Alveolar Rhabdomyosarcoma cell line (Cancer Cell Line Encyclopedia)
Link: https://depmap.org/portal/cell_line/RH41_SOFT_TISSUE
